Gene set: Respiratory electron transport, ATP biosynthesis by chemiosmotic coupling, and heat production by uncoupling proteins
Species: Homo sapiens
Database: Enrichr library BioPlanet 2019
Set type: genes taking part in a curated pathway
Resource: https://tripod.nih.gov/bioplanet/

Genes (81):
ATP5PO UQCR10 NDUFB5 UQCRFS1 ATP5MG SDHC NDUFV3 ATP5PD NDUFA12 NDUFA7 ATP5ME NDUFA2 NDUFB1 SDHB NDUFB10 NDUFB11 UQCR11 NDUFA9 NDUFB4 NDUFB8 ATP5PB COX7A2L SDHA COX6C NDUFS3
UQCRC1 NDUFB3 NDUFB9 NDUFS8 COX4I1 COX7C NDUFB7 COXFA4 ATP5MC1 ETFDH NDUFA1 SDHD UQCRH ATP5F1E NDUFAB1 COX6A1 ATP5F1C ETFA COX5B NDUFB2 ATP5F1D UCP1 NDUFA10 COX8A NDUFB6
UCP2 ATP5PF NDUFS1 ATP5MF ATP5F1B NDUFV1 CYC1 NDUFS2 UCP3 NDUFA3 COX5A COX7B NDUFV2 NDUFS6 COX6B1 UQCRQ NDUFS4 UQCRC2 NDUFA6 NDUFS7 NDUFC1 NDUFA11 NDUFC2 CYCS NDUFA5
ATP5F1A NDUFA13 NDUFS5 NDUFA8 ETFB UQCRB
